Organism: Caenorhabditis elegans
Source: Gene Ontology annotations
Aspect: molecular function
Evidence codes: IBA biological aspect of ancestor; IDA direct assay; IEA electronic annotation; ISS sequence or structural similarity

Genes annotated directly (5):
- dna-2: enables, IDA PMID:15745997; IEA
- F11C3.1: enables, IBA
- pif-1: enables, IEA; IBA
- R03D7.2 (DNA2/NAM7 helicase-like C-terminal domain-containing protein): enables, IBA
- chl-1: enables, IEA; ISS

Genes annotated directly: enables, IEA (6):
C11G6.2, smg-2, T19C9.10, Y116F11A.1, twnk-1, xpd-1

GO term: 5'-3' DNA helicase activity
Unwinding a DNA helix in the 5' to 3' direction, driven by ATP hydrolysis.
Identifier: GO:0043139
Synonyms: 5' to 3' DNA helicase activity; ATP-dependent 5' to 3' DNA helicase activity; ATP-dependent 5'-3' DNA helicase activity
Parent terms: is a DNA helicase activity
